TISSUES, CELL TYPES AND ENZYME SOURCES (part 4 of 6)
Homo sapiens, Enrichr library TISSUES Curated 2025

Set type: genes or proteins expressed in a tissue or cell type
Resource: https://tissues.jensenlab.org/Search

Genes, continued:
IMPACT, PMP22, SLC22A8, TRIM65, KNL1, VEGFD, TBC1D3L, DLG5, NBPF3, PGAP6, RAI2, CREG2, AKT2, CTNNAL1, KRT3, SPTBN5, SSX4, STARD9, DRC8, SIRPB1, OGDHL, TBCA, DRC7, PDYN, ZNF268,
DUSP14, ACD, CLRN1, NOX5, MATN1, FBXL15, MON1B, ZNF613, TRAPPC9, TLK1, SAP130, NDUFA8, WASHC1, IZUMO2, SPIRE2, NCAPH2, CYP3A43, MEGF11, RAB11FIP4, PLA2G12A, NUP160, FAN1, MLLT6, SIRT4, PCDHB13,
RAD51AP2, ITGA3, MUL1, RPUSD3, TFR2, CCDC159, SCAMP1, NRXN2, TRPM8, CCAR2, LIM2, CCNB3, SLC9A9, ARPC5, CENPM, SCHIP1, LACTB, GNRH1, TEX14, FLII, MAP1B, DEFA5, TMCC3, RDH16, METTL8,
TNK2, UBQLN2, PUF60, SOX15, CD248, SNCAIP, SLFNL1, RIC8A, BEND7, ARHGAP27, ACBD4, GIMAP2, CSPG4, PCDHB7, CHMP7, SP140L, CASP2, MYRIP, TBL1XR1, GTSF1L, GPRC5B, KRT9, PLA2G5, GAB3, GGACT,
NLGN2, MLLT11, PPP1R3B, DDX46, EXOC7, COL9A2, ERO1A, ATAD3A, TNNC1, ESRRB, CISD1, CTC1, AHNAK, ZNF717, RRAS2, SEMA3B, SAMD1, ATP5PO, MT1X, SHROOM2, TUBGCP4, CDY1, HOMER2, MRPL12, PNPLA8,
COL6A5, OR4M1, EGR1, NRK, FNDC3A, LARS2, NUDT1, CD70, PDCD4, AP1B1, ANGPTL5, LY75-CD302, DEFB132, ZNF223, FXYD1, POU1F1, NUMB, AGO1, ARL4D, GAA, TGM2, CASQ2, ZNF416, ZNF678, DAO,
ZNF354A, BBS5, BLOC1S2, AVPR2, ABHD4, RTCB, REG1A, FAM32A, H2BC13, CRMP1, BRDT, L3MBTL4, ALPK1, GTF2A1, TRIM6-TRIM34, BYSL, RASGEF1A, GBP2, PEX7, CD200R1L, PASD1, NODAL, NR1I2, CYTH1, ZNF766,
TENM3, SEPTIN4, RORB, RBBP7, LRIT1, HERC4, LMBR1L, LAMP2, VBP1, SMIM20, PTGER1, CCDC169-SOHLH2, CA7, FES, ADGB, MMP26, PSMA3, CDKN2A, CENPF, TMEM192, TRIP4, PLEK, ITFG1, MAGEL2, NBPF11,
CKS2, CA2, FECH, ATP2A2, ACADSB, ZSCAN20, NUP62, ZNF394, FAM220A, NR2F1, RHBDL2, CXCR1, U2AF2, ZNF217, KMT5B, PRKCI, SPAG7, FXYD4, DOLK, PLEC, MMS22L, MOSMO, SPIRE1, ACTR8, RAP2C,
UBL3, TMEM183A, KIFC2, ROPN1L, HEPACAM, DDAH1, CMIP, HIC2, CHRM5, MEIS3, FXN, SSTR1, FKBP1B, PIGL, MAGEC3, CYP4F8, FCER2, B2M, BFAR, FGL1, CHCHD2, STAMBPL1, EFNA1, MORF4L2, FAHD1,
ESM1, TYW5, JSRP1, GFI1B, CDH15, FDX1, IL22RA1, ELOVL3, KRT83, COL9A1, SLPI, PIWIL4, LRRC47, UBL7, AGR3, NDUFB1, NEURL4, SLC23A3, DOCK3, SNRPD2, IHH, ENOSF1, IDE, RAP1GAP2, BRSK2,
NSD2, PLCB4, PSMA1, CACNG4, PIK3CG, CRBN, SFR1, GPR61, GNG13, MELTF, DEPTOR, CNDP2, ZNF200, ABRAXAS1, CACNA1S, SMARCA4, VPS8, PLIN5, CRYZL1, CMTM5, DRD1, SWAP70, CLUL1, SMG6, SAPCD2,
TP53I13, IQUB, ELOVL6, MS4A6A, TTC39C, TRAM2, GRK2, ZNF671, TF, PLSCR4, SDF2L1, UNC93B1, OR7D4, SMCO4, TIMP4, RASAL2, MATN2, THAP5, METTL23, ANK2, CPLX2, C1QL4, CASP5, GALR2, VTI1A,
GINS1, STK38, PRKRA, POFUT2, ZDHHC17, IL36A, FAM120A, TMX4, EMG1, RXFP1, NEURL3, PDZK1IP1, ASB2, ASAH2B, GZMM, AP2S1, LDLRAD1, BRCC3, ANKRD54, CENPE, FCN1, ADM, ATP6V1F, IKBKE, APOBEC1,
ATF5, WNT3A, ZNF605, RNF11, HOOK2, ANAPC4, SLC35D4, TMPRSS6, MED24, DDR2, TULP2, BSPH1, SLC41A2, CAVIN4, SDCBP, NDRG1, RAMP3, ZFYVE1, ZPBP2, REC114, IL23A, PNISR, CYP26B1, WASF1, BMP4,
TMEM64, FCGRT, RNF25, DNAJC15, GTF3C1, EPAS1, TJP1, SRP14, RNF186, MARK4, BCL11B, NMUR2, RDH12, RNF157, PRIM2, BET1, HTR2C, RIN3, ITGB8, LARGE1, ERN1, RUNDC1, HOPX, ZNF205, KPNA3,
SKAP1, RBP4, NIBAN1, MED15, HDAC6, DCAF15, TAS2R19, SLC3A2, GNAL, CAVIN2, TMOD3, ZNF333, TSBP1, LTV1, CHRNA9, TRMT2A, PDGFD, RUNX3, TECPR2, N4BP1, ZNF761, LRIT3, PYGL, NUDT11, TAF6L,
BBS10, GNAT1, DPP3, NOX1, ORC4, CRB2, RBMS1, APBA3, ZMYM6, B3GNT4, MYPOP, CTDSPL2, GAS2L3, KLHDC2, ELOF1, MYNN, ARAP2, GNB5, MRGPRF, MCCC1, KCNA10, POU2AF1, AZIN2, TMX2, SPINK9,
GPRIN3, HMGN2, MLST8, TGDS, TOMM34, ZNF44, PPP4C, KRTAP1-1, SPRY1, CLDN20, TTYH3, ZBTB45, HDDC3, TKTL2, SEMA3F, SOX8, APLF, KRTAP6-1, CPOX, ZRANB2, PCDHB1, TRMO, HNF1B, MAMDC2, IQSEC2,
ANGPTL3, CAMSAP2, HPS6, RHBG, HCN3, DMAC2, ANO5, TAB2, DTWD1, PPIE, TFPI, TOPORS, PNMA1, PYGM, DCN, ABTB3, CCNO, TRIB3, MEX3C, FOXA3, CYP1A1, NWD2, RANBP9, PEX10, RAB24,
PGM3, DDI1, GLTPD2, EDN2, PLCD4, MYL10, TMX3, SEC31B, PADI2, LEF1, SORL1, DNAJC1, ICA1, CYB5A, BCL6B, PRSS50, MED29, ARID3B, KRTAP19-5, SELENOI, ZBTB7A, ZNF730, RSPH3, CD300A, PTPN11,
BMP10, IPO8, DDX60, RO60, STK11, SLC31A1, RAB5C, POT1, ZBTB4, CFAP45, IKBKG, POLR3C, CYTL1, SOX18, FLCN, CDK1, TOB2, LSM6, ACR, GNG5, CTU1, ZNF879, NOLC1, GPHN, ESPL1,
RAB5B, TNPO2, TMEM132B, LRRC55, CERK, SLC16A5, SPMIP9, BIRC7, ABHD5, PTGIR, NTHL1, TWF2, TEX2, STX4, SMAD5, MAPK4, RGL2, TDRD7, SLC7A4, DDX55, CSTF2T, TMEM179B, ARL15, DPYSL2, TAF9,
SPPL3, MIER1, CPPED1, NMD3, BCAR1, CST4, CCNG1, RUBCNL, SH3GL2, MYO5C, MOXD1, PRELP, NCR3, ADCY1, KCNK4, SLC22A16, INTS8, MOB4, MTIF2, SEMA6A, CEBPZ, ESAM, PAH, IL7R, ASF1B,
RPL37A, USP35, EPHA5, ATAD3C, CMTM2, SMIM1, MS4A1, DMXL2, CSNK1A1L, TIAM1, GOLT1B, ASCL4, TRA2B, MCL1, TDRKH, SAMD12, PARVA, ITGA10, CHTF8, FETUB, DUSP4, ADAMTS13, FAM3C, EIF2B5, PLA2G3,
ZNF562, SLC38A4, BSND, RYK, KCNG3, SNX12, CPVL, FABP4, PALM3, EDA, PPARA, BTNL9, CENPS-CORT, TOX3, KRTAP4-8, MICU3, OR10AD1, UBOX5, SEC13, OPLAH, PRRT1, RRBP1, ALDOB, CXCR2, INSL5,
JPH4, A1CF, ZBTB5, TMPRSS3, TMEM175, PLOD3, UQCRH, CEP164, OPTC, ZNF571, RNF144A, ZNF397, CIDEC, PPP2R2C, MMP1, SLC6A4, TYROBP, RBMY1J, CACNA1B, FOXE3, WDR83, PGA5, ZNF880, ZFP36L1, SIPA1L3,
NCKAP5L, SINHCAF, KCNRG, CAPN6, CAV1, GRAP, SLC6A12, COQ4, GNPTAB, LY6E, FPR3, NOP56, DHX8, DHX33, REXO1, RABL2B, SLC6A1, UGGT2, BBOF1, SCARB2, CDH26, LTB4R, TRAF1, MPZ, KCNN1,
POU4F1, WDR72, P2RX1, CPNE8, ZNF638, PRNP, TMEM150B, BCL2L2-PABPN1, RAB3D, SMAD6, CCL3, KRT8, FZD6, NACC1, TOP3A, ZNF320, PCDHA6, FPR2, KRTAP13-1, FNBP1L, SYN3, CHCHD1, ARMC3, SLC25A31, ZFP41,
DFFB, TP53RK, RFWD3, ENO2, PDE12, KDM8, ANO8, SLC39A12, PCDH11X, LMOD3, CANT1, NACAD, SIGLEC5, CYP4B1, FXYD6-FXYD2, ZHX2, RAB31, IPO13, NUDT14, TIGAR, YAE1, SPDL1, NUFIP1, BIK, GPBP1,
FAM185A, CYP2B6, UCKL1, SRRD, ZMIZ2, UBAC2, KLK6, ZNF546, KRTAP19-2, SPACA5B, CCDC42, RGS22, TMEM230, MYCBP2, POU2F2, AMFR, TMEM17, PSD2, BSN, SCO2, CYB5R1, MPP7, SPATA33, VIM, ACTR2,
ZPR1, DMRTB1, MT1G, SELENOP, THBS2, PLAC9, MED10, SIN3B, MED30, ZSWIM4, RHOD, SNED1, ARID2, F2RL3, TCEAL5, ASPHD1, TMEM92, EML2, RAB11FIP5, GSTT2B, PTCRA, SNRPC, PRMT2, FBXO17, DEFB119,
CHRNA3, CDC45, KPTN, MICU2, FABP1, RAB37, RPL7, SIX2, CALCOCO1, GUCY2C, LYRM7, KLHL8, DNAI3, SLN, RPL3L, PYCR2, SPIB, FGD5, DHX9, CEP85L, PSMG1, DNASE1, TAGLN2, HYKK, GYPC,
TTC36, PLBD1, MCF2, UTP25, ACY1, RPS26, MED17, RAB9B, DDOST, VPS4A, ITPRIP, UBA6, FXYD7, CUL9, PDPR, VAV2, DRAXIN, ZNG1C, EDARADD, DOCK6, AJUBA, TUBA1C, POLR2J2, POLRMT, WIPI2,
BRS3, DYNLT3, GCGR, SERTAD3, WHR1, CUL2, SNAP29, FLNB, CELSR1, PCBP3, CILP2, PODNL1, SERF1A, STX16, NCEH1, RTN3, BCAS3, FAM3A, WFDC5, BAIAP2L1, NSD3, SMAD2, HPSE, ENY2, IL10RB,
CELSR3, GSDMD, IQCF3, TUBB6, INKA2, TEX35, H2AC1, BAG3, GATA2, DMAP1, ANKRD9, MT3, MGA, CTBP1, NTF4, VAPB, CREB3L2, NME2, KIF13A, CPLANE2, BRD3, DGKA, FBXW5, COX20, PDK3,
THEM5, REEP3, TMEM54, KIR2DS2, TYRO3, BRPF3, OCLN, NMRAL1, CDC42BPB, KIF5A, IL18, CAMK1, CLN3, PPP2R2B, ZDHHC21, PEX19, PSG7, ZNF93, AWAT2, VAT1, ANAPC13, JAKMIP2, ZFHX2, OR12D2, SEC24D,
ELP2, CISD3, ITPR3, KRT33B, NIPBL, GPSM2, STXBP2, RBM42, CTSK, ATL3, SYTL1, DGKQ, ZNF425, DCST2, SMIM43, CHRM4, ZFP90, CD38, TMEM185B, LRRC63, GALNT14, FAM170A, FN3K, FBXO39, DENND10,
SLC4A8, MPV17L2, MSH6, URB1, ZNF774, BCAS1, TESMIN, DACT3, ERP29, GFRA1, AK2, FDPS, BCAT2, PHTF1, TRAK1, KDM1B, UCK1, HOXA1, FZD5, COX11, AP3D1, NCK1, KCNAB2, KCNK12, TXNRD2,
GRPEL2, RIPK3, NMT2, SCYL2, EMB, NPDC1, FOXP4, OR9K2, MKKS, KLHL22, MTO1, FCRL3, RBBP5, ZNF805, ZBTB47, USP6NL, CSNK1G2, HPGDS, SLC36A4, SIAH1, MMAB, DIAPH1, RAB11FIP3, ADAMTSL3, IL1A,
KCNA6, RGS7, UBAP1, NDUFA7, IGSF11, FNBP1, NOAZFP, TCFL5, KIF1B, CGGBP1, ALLC, NUDT6, FAM20C, TMEM215, HAUS5, ADAMTS16, TAS2R43, DMRTA1, SH2D1A, PAFAH1B3, ZCCHC12, OXT, TEX9, TXLNA, DNMT1,
PPME1, TNXB, QTGAL, CLPP, NACA, GDF3, ARHGDIG, ZYX, FBLN5, STAG3, TMEM164, MCEE, CYP4F12, GJB4, STK32A, PCBP1, PIP4K2B, FADS2, TSR1, TPPP2, PEG3, TIGD3, TLR3, AGFG2, DNAJC10,
ZFP91, FANK1, RGS19, CCDC87, SRPK1, PKD1L1, LRCH1, ASTN1, UBA2, MAN1A2, COX7A2, MAGEA12, TM7SF2, TYSND1, SLC39A9, TMEM163, LGALS1, ENPP7, EN2, ABRA, CPXM2, MIB1, ALDH1L2, DLGAP4, MAP3K1,
YME1L1, WDFY2, KAT14, REL, DIS3L2, HEATR6, APLN, PCIF1, SLC35H1, TMOD4, AHR, DSCAM, ARMCX1, TUFM, GAPVD1, PDLIM1, NECAB3, A4GNT, PIH1D2, DDAH2, IPPK, SIPA1, POLR3F, ZNF184, BCAP29,
TRUB1, B4GALT4, NIPA1, TAGLN3, SYNPO, DCLK2, VWA3A, SCN8A, MMD2, KISS1R, OXSM, SULT2B1, BANK1, TYR, SUCLA2, AGXT2, ANGPT1, PTGR2, P4HA3, DGCR8, CSTA, AOC2, MSTN, RDH5, RIMBP3,
PPP1R42, ITFG2, TOMM6, HACD2, DEFB121, COX7C, SPNS1, PSG11, ADRA1B, ZMYM3, SRSF8, PPP4R1, ALKBH8, COL18A1, CLNK, TMEM139, MRS2, PAQR8, EID3, PEAK1, ABCA2, MAD2L1, MED14, PTPN13, PRKAG2,
NFX1, NFRKB, DENND2B, TSNAX, GRM8, LOC102723996, CAPN8, ATP2B4, EIF4G3, WBP1, CRK, SERP1, TGFB1I1, KCNJ14, ACOT2, PDXDC1, GAMT, FAM180B, NFATC3, HAUS6, POGLUT1, UPP2, AREL1, BORCS5, TM9SF1,
TNFAIP3, PFDN6, TP53TG5, POLDIP2, ZFP1, C8A, IKZF3, FAT1, RGMB, KCNJ11, ZNF398, DEFB124, RAMAC, MTAP, AMPD3, LRRC61, TCEAL4, OLIG1, EMC4, CPEB3, OTOGL, FARS2, IRF6, TP53BP1, USP2,
CDY2A, CRH, OR6V1, PIM2, HNRNPA3, CDR2L, MRPL18, RNF41, BTLA, MB, SNPH, SMPX, OR5L2, KIFC3, EDDM3A, TADA2B, P4HA2, DLST, ATP5MJ, CTSH, ARMS2, H2AP, NAPRT, SDC3, PHLDA2,
CUL5, DNAH6, CCNL2, LGALS12, SLC4A11, SGPP2, APOL1, JADE1, NANOS2, SFTPA2, INPPL1, CACNB3, NOL6, PPP2R5D, MECP2, ZNF100, LSM5, CPLANE1, NR4A2, CYP4A22, LGR4, PGLYRP1, PRKAG1, CADM1, OTULIN,
DOCK11, APOC4, PHF3, TEFM, JRK, KDELR1, DDX51, MSMO1, PEAR1, SLC7A5, NUDT13, NKX6-3, FIP1L1, TPX2, MRPL42, TRIM24, TRIM68, CTSZ, CAMTA2, SH3GL3, KRT2, CBLL2, COMMD2, RPS23, CDC123,
MFSD11, HTR1B, IL2RG, SCN1A, CHRNA6, CAPN3, ACER2, POU3F2, CBFB, SHQ1, GALNT10, TPGS2, FAM124B, EHBP1, CSTF1, ZNF557, GRIN2B, HES2, PWP2, FGFBP2, PRSS23, COMMD6, EFHD1, FCSK, THOC6,
MRPS23, SLC35E3, PLGRKT, KCTD2, ZNF623, LMTK1, ABHD16A, KCNS3, TRAK2, SLC35A5, KCNH1, STAU2, TASP1, GULP1, TOR3A, NXNL1, RPSA, BAZ1B, MADD, OR5V1, SAMD14, DDX39A, LAP3, DPYSL5, ZNF677,
DECR2, MMAA, DLX5, ATP5F1E, HAS3, ABHD17C, VDAC3, XKRX, NCOA4, IFNA1, PPCS, SAAL1, ZNF71, CALY, OCM, ULBP2, NCOA7, PROKR2, LPXN, SDHB, MED26, SHB, GOLM2, PRKD3, ZNF607,
SLC18A2, GPSM1, CYP7A1, KCNT2, MCOLN2, TOMM40L, PRIMPOL, JMJD6, CACNA1E, TMEM115, FAM91A1, PNLDC1, SHISA5, CSTL1, EPHB1, AIMP1, HOXB5, DLL4, FRK, ANKRD13A, ATP11A, NDC80, ZNF614, UBE2L3, CRISP3,
ABL2, FAHD2A, LLGL2, HACD3, UBASH3A, CITED1, SMAD3, RHOBTB2, ZNF586, TMED4, RSPH10B2, MEIOB, USH1C, SOX30, EGF, SERPINI2, ORC6, NRL, SERPINF1, CENPL, PSMB3, NLGN1, EEF1A2, SAMD9, TGIF2,
PPP1CB, OR6K2, RNF19B, RNASEH2C, CHD1L, FCHSD2, IFI27L2, POLR2H, ABHD3, GFM1, DGAT2, BARD1, ZNF644, MTCH1, RNF115, BCAS2, MFSD1, NF1, TUFT1, CTNNA3, GBA1, CD274, ASIC1, TMEM38B, ETFB,
MFHAS1, PTPN18, ZBED1, POMC, CCL7, KLK14, CDCA8, PNKD, LCP2, ATP9A, ABCC8, PIKFYVE, GALP, ZFP69, S100A14, CWC22, CDK19, SH3BGRL, EXO5, ZNF776, HSF5, SIAE, MRPL35, SERPINB9, HSD17B6,
BROX, HYAL3, MPHOSPH8, HMGCR, SEMA6C, ZBTB9, HOXC9, OTOA, ZSWIM8, ARFGEF2, PKNOX2, CHAF1A, KRTAP19-3, PCK1, NLRP4, PITPNM2, NCF2, ZC3H10, HNRNPH3, PER1, ZNF347, MRPL58, CSRP3, TBC1D14, CARD8,
RPA3, SLC39A7, ENPP1, SLC22A2, KLHL7, CAPSL, NUDCD3, NR5A2, JOSD2, GSTM1, TFAP2B, DSN1, KIRREL1, DDX52, CBX2, HCCS, CEACAM7, USP49, STAC, SERPINB7, ABCB8, LZTS1, HEY1, CHMP2B, ZNF597,
PRDM15, CDC42EP5, SULF2, GRM3, SNX16, DDX47, CHST14, DNALI1, NREP, AURKAIP1, ZNF331, ITGAL, KCNF1, ADAM11, GPR150, CD276, SEH1L, OR10A5, HSFX1, CDK9, CCNA2, IFT81, ZNF280C, NUDT22, MYC,
KY, HBEGF, MIA3, TTC23, ARSD, CLEC14A, GPRC6A, MMP9, RABGGTB, ZBTB22, THAP9, PALB2, CAPN1, MAIP1, DCP2, GPR3, ANAPC15, MMP7, CD247, RBP5, OR9Q1, TCERG1L, ERGIC1, ABCD3, ICMT,
EPHX4, SESN2, NUP133, CNPY3, DDX5, TMEM79, GLB1L2, IFT80, WNT16, CCL11, PCDHA3, GINS2, ZNF285, CLEC11A, GREB1L, USP42, SETDB2, TYW1, PHF7, LTA, SAC3D1, PHF8, ZNF34, FA2H, CXXC1,
DAGLB, BEX3, FBXL5, LRP6, CHCHD7, LGALSL, HMMR, KCNMB4, ZNF493, DUSP19, SMIM44, DNAJC12, TCEA2, MSX1, ZNF70, PFN2, CD99, PPP1R10, CXCL8, GALC, KCNA5, RFX8, G6PC2, MRPS22, HMCN2,
TET3, BUB1B, JPT2, PLAAT4, SLC17A6, DDC, AHSP, GSTO2, TRABD, MSRA, GPR153, TYW3, SAMD10, P2RY14, ZC3HAV1L, LUZP2, SLC52A2, NCBP1, BCL7C, EPYC, EEF2K, SSPN, AKR1C2, ISOC1, GLTP,
TBCCD1, PHF19, XPO1, EHMT2, PGAP2, HEATR5B, NFIB, BMAL2, PATZ1, MARCHF5, CPO, NOMO1, CKS1B, CEP70, SIM2, CRY2, RBM17, RYR3, TROAP, RNF133, RNASE3, P2RX3, CNOT2, CCPG1, OR5A2,
RALGAPA2, WNT4, TP53I3, ADAD1, ADAM33, LRTOMT, AOPEP, KRTAP12-4, PTPRD, ZFYVE21, THBS1, OBI1, VMA12, DYNC2I2, PPCDC, CDC40, CRABP2, RALY, WDR77, DHRSX, CDK2AP2, ZNF573, NAP1L2, TBPL1, TBCE,
ZNF620, CLASP2, NSF, SLC22A4, SDHAF3, KBTBD2, VPS51, AEN, FHL5, SH3BGRL3, ZC3H11A, EPC1, LTB, ATP12A, SLC9A3, STK10, VPS16, ZNF622, PLD3, EPHA1, CXCL2, OR7A17, PLK5, SATB1, KCNS2,
GPAT3, TRIM44, MYOG, PSMD8, INA, CORO1B, GGCX, KCNT1, ZNF135, SPACA9, ZBTB20, RPL37, TACSTD2, ZNF518A, PPP1R12C, ACTN2, GPCPD1, IRF5, MACF1, DCAF12, MAT2A, AKAIN1, ODAPH, HSPB9, GPR26,
CATSPERT, PACSIN3, SPZ1, ACKR2, SNX8, DHFR2, TLE5, P2RY6, TMEM117, PRSS8, SPAG9, RAPSN, ZBED2, EPHA7, FPGS, HPS1, BCL7B, FOXRED2, FGF14, CRACR2A, MAPK6, LIN7B, TMEM114, PRPF31, ELMO2,
MFSD8, TMEM141, SRSF9, NCKAP1, SRP72, CFB, MED23, ZNF354C, SNX9, DHTKD1, KCNK15, DBNDD1, PBXIP1, HMBS, EGFL7, CDAN1, CDK11B, UBE2E1, ASB10, CRAT, RBX1, PAXIP1, SUN5, NKPD1, FZD10,
PYURF, FLVCR1, ARHGEF33, SLC22A23, RAB2A, TMEM50A, SERPINA3, SLC10A6, NAA80, CARS1, ZNF169, NUP98, SEPTIN11, RMC1, AVL9, DNTTIP1, ATP6V1E1, UPK1A, ANTXR1, ELF2, GOLGA2, ENPP2, ATP1A2, RPS6KA4, DEFB129,
S100PBP, PLCD3, HSD11B1L, STEAP3, ICAM1, IGF2BP2, ADORA2A, KIF5C, PDZRN4, CNNM4, CABP1, PHF13, KALRN, ILKAP, MAGEA2, ATP10A, PIP4P1, SAFB2, RLN1, ZNF222, TESPA1, TBCK, RNF167, TNS4, GMCL2,
XPO5, TMEM63C, SGTA, OAS1, CHI3L1, ATP8B3, TMEM43, FBXW4, CCDC125, MLXIPL, SCAMP3, STYK1, BCL10, MUC4, SLC11A2, MYO5A, REG4, OR2H1, ICE1, DDB2, AXDND1, SLC60A2, FAF1, DAD1, SGSM1,
COX8A, SLC25A43, KLHL4, UCP2, ADAMTSL1, PDE9A, IGSF10, CFAP70, RPP14, MRPL45, VPS28, SLC67A1, LBR, SSBP3, ZNF773, SLITRK3, OCA2, LRRC58, GPR158, TCL1B, BTN3A2, METTL25, ZBTB7B, ZNF724, SNRPE,
ENTPD6, PCDHAC1, LRRC8A, ZNF195, LRFN4, RND1, MARCHF9, PRPSAP1, CREB3L3, COL4A5, MLF2, DPH5, RARRES1, SECISBP2, APOBEC3B, KRTAP25-1, RSPH6A, NLRP10, FCRLB, RNF122, RPL7A, NBEA, RCN3, RFPL1, KRTAP5-1,
CUL1, NEK7, STXBP5L, ACKR3, SENP7, LCN2, SEC23B, RBM33, PRDX4, TPM4, CNKSR3, SLC5A11, IST1, SCGB1D1, KIAA1191, MATN3, NCOA1, ATXN7L3, SUGCT, C1QTNF6, SLC35B3, RRP12, CNNM3, OPN1LW, ESR2,
CCT6A, MS4A2, SBNO2, PCDHGA4, FSHR, KCTD7, ABCA8, SOAT2, ERCC4, PCP2, TCEAL6, FYN, FKTN, KBTBD7, CENPB, NPFFR1, NUDT16, SYBU, HSD17B14, CCDC9B, FMR1, COX10, SAP30L, ANGPTL4, ASGR1,
SPON1, EIF3F, SLC17A9, STARD10, EBF2, TSPAN3, NRGN, GAN, DCAKD, CLIC5, TMEM74B, COX6C, ARK2C, NR2C1, ADD2, DNTT, C1QTNF2, PTP4A2, HR, ARID4B, SYT9, FILIP1, SIK3, TTC17, ARHGAP33,
GLI4, NUP35, PRSS37, PCDH8, MUC15, ATP5MC3, DNAJB12, KRTAP10-10, IL24, ZNHIT3, ZNF180, RPP30, APAF1, ZNF260, MANBA, ATE1, SUB1, ANO6, SLC25A47, B4GALNT1, NOMO2, CEP57L1, KARS1, APOBEC4, VCAM1,
TNFRSF10B, MRPL11, LIMCH1, GH1, NAA35, RNMT, ZBTB44, SELENOW, PGK2, KIAA2013, BTBD9, TMEM167A, TMPRSS11B, SUSD6, PKP4, CPXM1, STRADA, IL20RB, CCL16, BLZF1, ABCB7, STMN4, OCRL, S100A11, ZNF419,
NDUFB5, TCL1A, BEGAIN, XIRP2, ARSG, DAOA, H2BW1, ZNF114, COX7A1, MAP3K13, EFCAB5, PMPCA, FCRL6, NKAPL, ATP6V1D, S1PR3, IMPG1, RPP25, PRELID3A, CHIC1, SAXO4, GNL3L, RPL18A, KTI12, PUM3,
F2RL2, MYOM1, ZNF596, ID1, GCG, PRDM10, ZNF91, PAF1, INTS12, ATP4A, CDH6, NDRG4, RSPO3, TSFM, HSPBAP1, KCNK9, ZBTB8B, MLH1, HSPA9, ZNF516, ADCY5, AK1, CPLX3, DDX43, CD86,
CHKA, ZNF229, CLDN9, ICE2, CASD1, GSX1, MXD3, SLC33A1, HLA-DRB1, SIGLEC9, AFDN, TCF25, CDSN, FZD9, RAB3C, ZFY, STK35, RRP7A, USP47, DYNLL1, CLEC4G, EIF2B3, LIMS4, RTF1, FCRL4,
AGBL2, RILPL2, PNPLA1, IRAK1BP1, PARM1, CLPSL1, IAPP, RWDD3, TAFA5, RHBDF1, MPRIP, SMC1B, GLYATL2, COG4, MPEG1, AHCY, AMPH, RPL15, SLC25A11, KRTAP9-2, SPINDOC, CALML3, CALML6, TAS2R14, CYP2S1,
NHERF2, ENO1, CTU2, DALRD3, CCDC50, TIMM29, ZNF177, ACTR3B, MATCAP1, IGF1R, SEC22B, DBR1, FER1L5, TRIM37, FBXO44, NEK6, FKBP9, EXOC3L2, KLHDC7A, ODAD3, TRIM46, PEX5L, ARFIP2, EML5, SHROOM4,
TWSG1, ZNG1B, ESD, NOX3, DRD5, FAM161A, CCL25, RHBDL3, HACD4, EFNA5, VPS33A, SP7, FASTKD3, BOLA3, EXOC3, LIPJ, LRRC25, PDCD5, GRHPR, FBXO22, JAK1, GPNMB, MAPK13, ZNF582, RAB38,
CNTN6, FBXO40, RCN1, RPF2, FBXO4, CDC42, TSPAN14, KRTCAP2, MOCS1, ESRP2, KLRC4, ACSL5, HIGD2B, SIN3A, NME4, SRCIN1, MRPL39, SYT2, LYPD5, AQP7, ACAP1, SLC29A2, RNF126, CA9, STXBP3,
EPS8L3, MSL3, WBP11, BARX1, MECR, DIP2B, ZBTB8A, UBL5, PRDX2, NRSN1, ATOSB, MTM1, DNMBP, CSNK1A1, F8, BCL2L13, FAM110B, KIF6, ZNF436, INTS9, CBX6, KRTAP22-1, ALDH1A1, PLRG1, CAPN13,
GPA33, SF3A2, EEF1AKMT4, TREX1, LECT2, EAF1, SLC18A3, GUCY1B1, PBRM1, MINAR1, GAP43, SURF6, MOB3C, MAT2B, FUT1, THAP2, EIF2AK4, MYO1B, GGT7, KCND1, GRIK5, NTNG2, TNFAIP1, FAM156A, SLC26A11,
PHLPP2, DLX1, YAP1, ZNF185, PNOC, POLGARF, UTS2R, PCDHB5, OLFM3, TARBP1, MAST2, OSTF1, TMPRSS11E, LPA, B3GALT6, ATP5F1C, KRT6A, PPFIA2, GDPD1, ANKRD11, TENT5D, CYP20A1, ACAA2, NUDT21, MS4A4A,
KHNYN, H2BC15, MAP3K5, PTPRC, CTF1, CEP120, UQCC5, CHMP4B, RPL30, KIF21B, ACRV1, CYP4F3, LIMD2, CARMIL1, STOML3, HBZ, GUCA1C, FIBCD1, ASXL2, MPZL1, FNDC3B, FBXO25, RRP1B, HIPK1, ULBP3,
DGUOK, NFE2L2, SLC16A4, RBCK1, MACO1, SIGLEC10, DEFB107B, BIRC2, HMGB3, AMIGO2, CHIT1, SLC13A1, NAAA, BPNT1, PKLR, DEPDC1, UBAP2L, GSC, CLDN14, DUSP6, HERPUD1, MMP28, CCNA1, DNAAF11, SNRNP27,
IL37, KIAA0319, BCLAF3, LYL1, SERPINA7, GPR39, MMP23B, ZNF594, CREB5, CHADL, EGFLAM, FATE1, TCERG1, CDHR3, GALNTL6, HRH3, ATP6V0A4, MYT1L, ATP5F1B, GPT, ARHGAP28, DNMT3B, STT3A, WRAP53, VPS50,
TASOR2, CD300LG, ABCC12, SART3, HTR3B, SERPINA5, CCDC85C, POC1A, COMMD3-BMI1, IGDCC4, SLC39A5, POMP, METTL2B, EIF4G2, FBF1, PAM16, NALCN, TP53INP1, LHX1, SIRT2, CCDC25, SMCP, GPR180, DPY30, RPP25L,
SDCBP2, SMARCB1, LACRT, E2F5, PRKG2, ERAL1, HEPN1, EFNB1, YRDC, RNF103, RFX1, NRSN2, CAAP1, PDIA3, SLAMF7, CD83, MED19, GIMAP6, KAT2A, OR6F1, KATNA1, ARPC2, CD22, YWHAB, ARHGAP29,
FEN1, PARP15, TERB1, ACHE, ARL5A, COPRS, RET, SLC44A3, MCM5, MAMSTR, JRKL, DUSP3, ABI2, MYO18A, TMT1B, ZNF697, ZNF391, CD52, MYPN, CPB2, KBTBD8, CHST11, HS3ST2, CRKL, B3GAT3,
NOVA2, INO80C, DCPH1, STRN4, INTS5, SLITRK4, CCDC80, MCAM, EGR2, CHMP4C, DMD, KSR1, RFTN2, GNG3, UGT2B17, SPATC1L, DNAJC25, SHH, APOBEC3C, RPL26, NME7, ZNF580, GOLGA1, ZNF611, CYLD,
EML3, PRRG4, NPFFR2, PKN2, UBR3, GCC1, NXPH1, CKM, CETP, COL19A1, PKHD1L1, DOCK9, VWA5A, AASDH, IFT122, SCFD2, PRRX2, ZNF816, PRSS38, TXNDC11, MYO15B, ABCC10, GATA3, TFCP2, ZNF384,
PDAP1, BCCIP, ZNF106, TRAIP, IL27, TGIF1, RIMS4, TRMT112, ACTL6A, CASP8AP2, PPFIA4, PCSK1N, ELAC2, CHGA, ROBO4, SHCBP1L, TLR4, GDF7, KLHL21, UBA3, ZNF566, CYB5B, SMU1, OAZ1, CIBAR2,
DMWD, ZDHHC5, KPNA5, SLC51A, DDX20, DCTN1, WDR83OS, SPATA31E1, MAEA, EPCAM, TNR, SPATA13, CCDC134, LMAN1, EFNB3, CNST, VAMP5, CHRNE, DNAJC2, CYYR1, PHLPP1, TAFA2, SLCO1C1, MYL11, ZNF442,
CYP2R1, FRYL, SPATA19, FAM162B, CHPF, KHK, HRH2, AUNIP, BCL7A, IQCF1, ETAA1, GNPDA1, SARS2, ZNF618, SRRM5, LHFPL1, LMCD1, KCTD19, ST3GAL6, RAD9A, TIPE2, FBXO38, SOX6, TMEM39B, RPS6KC1,
KLRC1, TMEM220, DAPP1, SLC26A5, ZKSCAN4, ST7L, TRDMT1, RGS1, SETD5, SMC5, PMFBP1, H2AC25, SOCS3, NTPCR, SEMA3D, RLF, PPIL3, MKRN3, TP53TG3F, MRPL4, ENPP6, XCL1, DNASE1L1, AKAP9, PPIH,
PARVB, SLC25A2, MAGI1, FAAP24, MYO1F, LRCH4, AKAP6, TPPP3, UBE2I, ANXA6, ZNF224, HSPBP1, PHLDB2, CLDN2, ZFPM2, CALHM1, SFXN1, GADD45G, NGFR, CENPQ, CYTH4, CFL2, EEF1E1, MIER2, USP22,
ZCCHC10, UBQLN4, GPX5, TLX1, PDE1A, FAM234A, PTN, ADH1A, CIB2, AMACR, CPSF6, UBR4, OVOL1, RNF17, PTH2, ISLR, HNRNPC, THSD1, NONO, MUC20, ZFYVE27, SGK1, SSU72, GPC1, TPCN1,
FOXI1, PABIR3, GLDN, CCL19, UBE3B, PRKACG, DNAJB13, FLAD1, KCNK18, TSPAN11, ANO9, SH3TC2, NR0B2, PTCHD4, MGLL, CALHM3, GRHL3, SCIMP, DNAJB8, CORO1C, CD1D, LYSET, TMEM40, STX18, TMPRSS11F,
MFSD12, ASMTL, DCLRE1C, PLD2, TXNDC17, PDGFRA, GPR37L1, RAD50, HMGA1, TALDO1, KCNE1, PAPPA, AP3S2, RGS2, TNFRSF6B, LUC7L2, SRP9, NME8, SMIM17, NHSL3, WDR11, SAT2, CELF6, DUS1L, RIOK2,
CCT5, PKNOX1, SMUG1, BEST2, SLC35A3, SLC24A3, UBR5, ZNF514, NAA11, GPAM, ATP5MF, ZNF568, NPC1L1, FUT8, UGT2B4, FRY, ZNF626, AGO4, CXCL11, MAP4K5, FASTKD5, NEXN, NEK11, PXMP2, TIMM50
